Organism: Homo sapiens
Source: UniBind robust binding sites (part 5 of 10)
Method: ChIP-seq peaks with a well-placed motif match, within 1000 bases of a transcription start site; from most of the collection's experiments

Genes with a site, most supported first, continued:
LINC01864, ZNF787, GALP, ENSG00000267145, ZNF583, SMIM17, ZIM2-AS1, ZNF835, PEG3, USP29, AURKC, ZNF304, AC005261.2, ZNF772, ENSG00000268163, ENSG00000268266, ZNF530, ENSG00000270804, AC010326.3, ZNF814, RPS15AP36, MIR6806, A1BG-AS1, A1BG, ENSG00000268230,
ENSG00000269054, LINC02560, ENSG00000232098, ENSG00000268543, AC012313.5, ZNF324, ZBTB45, ENSG00000269032, LOC105373346, LOC105373352, ENSG00000228799, ENSG00000283766, ENSG00000232057, ENSG00000289608, AC018685.2, AC018685.1, LOC105373390, AC019118.2, EIPR1, AC010907.2, ALLC, ENSG00000232718, ENSG00000236172, ENSG00000230515, LOC101929510,
ENSG00000290092, ENSG00000289191, AC092617.1, AC093904.4, CPSF3, ADAM17, ENSG00000271855, ENSG00000240960, AC104794.4, AC104794.2, RRM2, RN7SL66P, ATP6V1C2, ENSG00000270488, RPL6P4, GREB1, MIR4429, RNU2-13P, RNA5SP85, AC012456.2, MIR3681HG, AC011897.1, DDX1, MYCNUT, ENSG00000224400,
CYRIA, SMC6, MSGN1, AC130814.1, RPS16P2, HS1BP3-IT1, AC012506.3, ENSG00000235497, SF3B6, FAM228B, ENSG00000276087, AC009228.1, RNU6-936P, CENPO, PTRHD1, DNAJC27, DNAJC27-AS1, RPS2P15, CIB4, TMEM214, CGREF1, ABHD1, PRR30, TRIM54, MPV17,
ZNF513, PPM1G, CCDC121, GPN1, LOC105374378, ENSG00000270846, RPL23AP34, PLB1, AC074011.1, PPP1CB, LOC100505774, SNORD53B, AC009301.1, DPY30, ENSG00000288937, AL133245.1, BIRC6, BIRC6-AS2, TTC27, LINC00486, LOC100271832, LTBP1, ENSG00000119812, LINC01318, FEZ2,
STRN, HEATR5B, GPATCH11, EIF2AK2, ENSG00000280276, AC016995.1, LINC02613, SRSF7, GEMIN6, THUMPD2, SLC8A1, AC009413.2, EML4, EML4-AS1, COX7A2L, MTA3, ENSG00000289082, ENSG00000232202, ENSG00000286796, ABCG5, ABCG8, LRPPRC, ENSG00000288707, PPM1B, ENSG00000273106,
ENSG00000285542, SLC3A1, EPAS1, LINC01820, AC093732.1, CALM2, ENSG00000273269, MSH2-OT1, VN1R18P, ENSG00000201010, NRXN1, AC007402.2, ENSG00000224344, LOC124900528, PSME4, ACYP2, ENSG00000289065, ENSG00000289627, EML6, RPS27A, CLHC1, AC012358.3, VRK2, AC068193.1, RNU1-32P,
ENSG00000228590, BCL11A, USP34-DT, ENSG00000289247, AC092155.1, ENSG00000233716, LGALSL, ENSG00000223935, CEP68, ENSG00000172974, VTRNA2-2P, LOC105369167, LINC01628, ENSG00000289533, ETAA1, LINC01829, CNRIP1, LINC01816, AC022201.1, TGFA, FIGLA, ATP6V1B1, AC007881.2, PAIP2B, ZNF638,
SPR, PRADC1, CCT7, TPRKB, ACTG2, RNA5SP97, AC073046.1, ENSG00000257800, MOB1A, AC073263.2, TAF13P2, NECAP1P2, DCTN1, ENSG00000234521, MRPL53, PCGF1, TLX2, DQX1, HTRA2, LOXL3, LINC01291, GAPDHP57, LOC124906195, MRPL19, ENSG00000182814,
SUCLG1, ENSG00000289076, AC022210.2, ENSG00000246575, MAT2A, PARTICL, RN7SL126P, VAMP5, ENSG00000203363, RNU1-38P, RN7SKP83, ENSG00000287628, RNF103, CD8A, AC133644.2, EIF2AK3-DT, ANKRD36BP2, IGKV4-1, IGKV5-2, IGKV1-5, IGKV1-6, IGKV1-8, IGKV1-12, IGKV1-13, IGKV3-15,
IGKV3-20, IGKV2-30, ENSG00000253158, IGKV1D-17, IGKV1D-16, IGKV3D-11, IGKV1D-43, IGKV1D-8, IGKV3D-7, LSP1P4, ENSG00000235571, ENSG00000259848, AC103563.2, ZNF514, ZNF2, ENSG00000289685, ENSG00000235129, ANKRD36C, ASTL, AC012307.1, AC021188.1, ITPRIPL1, CNNM4, ENSG00000273265, ENSG00000270252,
LOC124900516, C2orf92, INPP4A, MGAT4A, LIPT1, ENSG00000273155, LINC01104, LOC105373508, SNORD89, LOC107985789, RFX8, AC007278.2, TSLIG2, ENSG00000272994, UXS1, ENSG00000213295, ANAPC1, ZC3H6, TTL, POLR1B, SLC20A1, NT5DC4, PSD4, PAX8, ENSG00000231292,
CCDC93, ENSG00000279227, ENSG00000226856, STEAP3, TMEM177, TFCP2L1, RNU4ATAC, ENSG00000265451, CLASP1, NIFK-AS1, RNU7-182P, MAP3K2, MAP3K2-DT, AC010976.1, LIMS2, GPR17, ENSG00000229173, AC012451.1, NOC2LP1, ENSG00000234398, TEKT4P3, GPR148, PLEKHB2, ENSG00000276460, ENSG00000290594,
CDRT15P4, CDRT15P3, ENSG00000230992, GPR39, TMEM163, R3HDM1, ZRANB3, LCT-AS1, SPOPL, ENSG00000228043, AC009951.5, ZEB2-AS1, ENSG00000275372, ENSG00000232606, ENSG00000276706, RNU6-1275P, ENSG00000228848, MMADHC, MMADHC-DT, RN7SL124P, RIF1, ARL5A, STAM2, AC079790.2, ARL6IP6,
PRPF40A, LINC01876, NR4A2, GPD2, ACVR1C, ACVR1, DAPL1, RNU6-580P, WDSUB1, RBMS1, PSMD14-DT, RNA5SP108, RNA5SP111, TTC21B, SCN7A, XIRP2, RN7SL813P, DHRS9, ENSG00000275414, ENSG00000213981, GORASP2, TLK1, ENSG00000232555, LOC105373742, AC078883.2,
PDK1, ENSG00000225205, ENSG00000230104, CDCA7, ENSG00000213148, AC106900.1, SP3, GPR155, WIPF1, CHN1, ATP5MC3, AC016751.1, RNU6ATAC14P, ENSG00000279205, ENSG00000225808, AC079305.1, AGPS, AGPS-DT, RBM45, PRKRA, ENSG00000237964, ENSG00000213126, ENSG00000202216, LOC124900526, AC093639.2,
MIR3606, ENSG00000213601, SLC40A1, INPP1, AC006460.1, AC096647.1, ENSG00000232658, AC074290.2, LOC124900529, C2orf66, ENSG00000225979, LOC124900524, ENSG00000287299, KCTD18, BICD1P1, RNA5SP115, NIF3L1, PPIL3, AC007272.1, ALS2, ENSG00000231124, ENSG00000223825, RN7SL753P, LOC124900525, LOC100419679,
ABI2, AC080075.1, LOC729532, CD28, RNU6-474P, PARD3B, NDUFS1, EEF1B2, ENSG00000277502, ATP5POP1, ZDBF2, AC007879.4, CREB1, ENSG00000223725, SAILR, CCNYL1, ARPC1BP1, MAP2, LOC100420775, AC093865.1, IKZF2, AC079610.1, BARD1, SNHG31, ABCA12,
ENSG00000237525, MREG, XRCC5, ENSG00000279348, LINC01280, ENSG00000234588, RPL7L1P9, TNS1, CXCR2, ENSG00000224159, ARPC2, MIR6810, CATIP, CATIP-AS1, BCS1L, ZNF142, TTLL4, LINC01494, MIR3131, NHEJ1, SLC23A3, ENSG00000280537, AC053503.4, SPEGNB, GMPPA,
ASIC4, AC009955.4, LOC124908064, SGPP2, ENSG00000228670, FARSB, RHBDD1, COL4A4, COL4A3, SCYGR9, SCYGR2, SCYGR3, AC064853.1, SCYGR4, SCYGR5, SCYGR6, SCYGR7, DAW1, ENSG00000183514, ENSG00000203387, DNER, ENSG00000231534, SP110, SP100, LOC112268431,
ENSG00000270891, ENSG00000230385, MIR4777, B3GNT7, AC017104.3, NUCLEOLIN, LINC00471, RN7SL499P, COPS7B, ENSG00000260622, AC073476.3, DIS3L2, AC019130.1, ENSG00000230122, ENSG00000275157, ALPP, ALPG, CHRND, ENSG00000237126, EEF1B2P7, NEU2, ATG16L1, SAG, DGKD, DNAJB3,
HJURP, ENSG00000279809, ENSG00000279218, AC006037.1, AC097713.3, LOC101927896, SH3BP4, AC112721.2, PRLH, AC104667.1, IFT54, ENSG00000274346, ENSG00000220256, MIR4786, OR6B2, OTOS, AC124861.1, LOC124906196, MIR149, GPC1-AS1, CAPN10, CAPN10-DT, AQP12B, AQP12A, KIF1A,
AGXT, MAB21L4, CROCC2, TANAR, MTERF4, ENSG00000289253, THAP4, ENSG00000235351, D2HGDH, AC114730.2, ENSG00000235151, RTP5, FAM240C, AC093642.1, NRSN2-AS1, TBC1D20, CSNK2A1, SLC52A3, ANGPT4, SIRPB3P, LOC100289473, LOC105372502, ENSG00000289955, IDH3B, ENSG00000228293,
CPXM1, GNRH2, MRPS26, AVP, RN7SL555P, UBOX5, FASTKD5, ENSG00000226632, DNAAF9, SPEF1, LINC01730, PANK2, ENSG00000229539, AL031670.1, SLC23A2, RPS21P7, AL121890.2, TMEM230, CDS2, PROKR2, AL121757.2, LINC00658, LOC124904863, GPCPD1, ENSG00000215589,
AL035461.2, CRLS1, MCM8-AS1, LAMP5, LAMP5-AS1, JAG1, ENSG00000230990, MACROD2-IT1, RNU6-1159P, RPS27AP2, ENSG00000202260, RRBP1, BANF2, ENSG00000212555, RN7SL14P, RNU2-56P, LINC00851, MIR3192, DTD1-AS1, SLC24A3, AL136090.1, RIN2, ENSG00000280229, KIZ-AS1, RN7SKP140,
GSTM3P1, ENSG00000233492, RNA5SP478, NXT1, LINC01431, CSTL1, CST11, AL096677.2, AL109954.1, CST13P, ENSG00000286117, CST5, ENSG00000290390, ENSG00000236168, ENSG00000232200, ACSS1, ENSG00000279322, ENSG00000274414, ENSG00000215546, DEFB119, REM1, DEFB124, HM13-IT1, BCL2L1-AS1, BCL2L1,
ABALON, FOXS1, DUSP15, TTLL9, ENSG00000226239, ENSG00000224452, KIF3B, ENSG00000287850, NOL4L-DT, DNMT3B, EFCAB8, BPIFB2, BPIFA2, BPIFA4P, BPIFB9P, PXMP4, CHMP4B, ZNF341-AS1, ENSG00000214200, AL031668.1, ASIP, MAP1LC3A, GSS, PROCR, MT1P3,
GDF5, CEP250, ENSG00000242507, ERGIC3, ENSG00000222460, ENSG00000234274, NORAD, EPB41L1, DLGAP4, RAB5IF, HNRNPA3P2, SLA2, MTCL2, RN7SL156P, RPS27AP3, BLCAP, CTNNBL1, ENSG00000285144, LOC149684, SNHG17, SNORA71A, LOC124904975, SNORA71E, SNORA60, AL035251.1,
MIR6871, ENSG00000235102, NEFHP2, ENSG00000226038, RNU6-743P, RNU6-1251P, ENSG00000215467, MYBL2, GTSF1L, OSER1, OSER1-DT, HNF4A-AS1, AL117382.2, HNF4A, SERINC3, ENSG00000132832, WFDC5, ENSG00000243995, LOC105372630, RBPJL, AL021578.1, TP53TG5, NDUFB4P10, WFDC2, LOC107987282,
ZSWIM1, NEURL2, ENSG00000235525, CDH22, ENSG00000215452, SLC13A3, TP53RK, ENSG00000271784, MIR3616, ZMYND8, ENSG00000289848, ENSG00000289895, NCOA3, ENSG00000229853, SULF2, RNU7-92P, ENSG00000287335, CSE1L, CSE1L-DT, DDX27, LINC01275, LINC01273, MIR645, MIR1302-5, DPM1,
MOCS3, MIR3194, RNU7-6P, LINC01524, AL391097.1, AL133335.2, PFDN4, RNA5SP487, MC3R, AURKA, ENSG00000280387, LINC01716, LOC105372686, AL109955.2, ENSG00000263453, ENSG00000291067, VAPB, LINC01711, GNAS-AS1, ENSG00000274491, ENSG00000275069, AL121917.2, GNAS, CTSZ, AL389889.2,
PHACTR3, PHACTR3-AS1, ENSG00000289236, SS18L1, MTG2, ENSG00000289537, HRH3, ADRM1, AL354836.1, MIR4758, RPS21, RPS21-DT, RBBP8NL, LOC105372710, MIR1-1, MIR133A2, BX640514.1, ENSG00000273812, ENSG00000289634, SLCO4A1-AS1, LINC00659, DIDO1, SLC17A9, ENSG00000272259, AL096828.5,
AL096828.1, MIR3196, NKAIN4, ARFGAP1, SRMS, FNDC11, HELZ2, STMN3, RTEL1, RTEL1-TNFRSF6B, ZBTB46, ENSG00000268858, UCKL1, UCKL1-AS1, PRPF6, AL355803.1, MIR6813, OPRL1, LKAAEAR1, AL121581.2, MYT1, IL9RP5, ENSG00000275945, ENSG00000278678, ENSG00000273872,
ENSG00000230965, LOC105372738, AF127577.3, LOC105369292, MIR99AHG, AP001172.2, ENSG00000278181, CHODL, ENSG00000226818, MRPL39, AP001442.1, HEMK2, HSPD1P7, LTN1, KRTAP23-1, KRTAP13-1, KRTAP13-3, KRTAP13-4, KRTAP13-5P, ENSG00000237138, MRAP-AS1, ENSG00000252045, TCP10L, OR7E23P, ENSG00000223799,
IL10RB, USF1P1, AP000302.1, CRYZL1, ENSG00000288711, ENSG00000231300, ENSG00000234008, ATP5MFP1, CLDN14, AP000696.2, HLCS-AS1, DSCR9, ENSG00000233213, KCNJ15, LINC00323, FAM3B, MX1, AP001610.3, LINC00112, LINC00479, MIR6814, AP001619.1, PRDM15, C2CD2, ZBTB21,
RNA5SP492, TFF3, TFF1, RSPH1, RSPH1-DT, LINC01668, PKNOX1, ENSG00000237864, TMEM97P1, ENSG00000288593, RNU6-1150P, AIRE, AP001062.1, CFAP410, AP001062.2, ENSG00000230061, LOC124905068, MTND5P1, ENSG00000182912, KRTAP10-1, KRTAP10-2, KRTAP10-3, KRTAP10-4, KRTAP10-5, KRTAP10-6,
KRTAP10-7, KRTAP10-8, KRTAP10-9, KRTAP10-11, KRTAP12-4, KRTAP12-3, KRTAP12-2, KRTAP12-5P, TSPEAR, PTTG1IP, AL844908.1, AP001505.1, BX322557.2, LOC124905040, ENSG00000273796, COL18A1-AS2, PCBP3, AJ011931.2, AP001476.3, FTCD, DIP2A, RNU6-396P, CCT8L2, AP000547.4, ENSG00000273244,
LINC01665, AC007064.2, ENSG00000230481, IL9RP6, ENSG00000276400, HDHD5, ENSG00000236325, CECR2, MIR3198-1, ENSG00000093100, RHEBP3, AC007326.2, ENSG00000283583, CA15P1, ENSG00000286367, CLTCL1, UFD1, CDC45, AC000082.1, GP1BB, GNB1L, RTL10, ENSG00000289960, TXNRD2, ENSG00000289946,
MIR4761, MIR185, ENSG00000236540, AC006547.3, MIR3618, MIR1306, RTN4R, DGCR6L, AC007663.3, ENSG00000277971, ENSG00000215493, SMPD4P1, ENSG00000235062, SERPIND1, SNAP29, AIFM3, ENSG00000285314, AC002470.1, THAP7, AC002472.1, ENSG00000284630, RN7SL280P, RNA5SP493, IGLVI-70, IGLVI-68,
ENSG00000253823, ENSG00000224465, ENSG00000254308, AC245060.5, AC245060.2, IGLV9-49, ENSG00000226595, IGLV2-28, IGLV3-27, ENSG00000254240, IGLV3-12, ENSG00000275772, ENSG00000226477, IGLV2-8, MIR650, IGLV3-6, ENSG00000211676, IGLJ4, IGLC4, ENSG00000211682, RN7SL263P, ENSG00000234928, ENSG00000225413, ENSG00000275609, ENSG00000244723,
ENSG00000291299, C22orf15, ENSG00000251357, ENSG00000235689, CABIN1, AC253536.3, GGT1, AP000356.2, SGSM1, LOC124900481, LHFPL7, AL022323.3, KIAA1671-AS1, LRP5L, RNA5SP494, AL022329.3, TPST2, Z95115.2, RNU6-1066P, AL008638.1, LOC105372980, AL121885.3, ENSG00000227838, TTC28-AS1, RNU6-1219P,
AL031186.1, RHBDD3, EWSR1, SNORD125, ENSG00000280968, ENSG00000290778, ENSG00000242156, THOC5, LIF-AS1, ENSG00000279699, ENSG00000230137, SLC35E4, OSBP2, MORC2, TUG1, ENSG00000214125, AL096701.3, SFI1, PRR14L, ENSG00000274170, RFPL3S, RTCB, ENSG00000232073, Z82173.1, LINC01399,
MCM5, RASD2, AL049748.1, APOL3, MIR6819, Z82215.1, LOC100500719, AL022313.4, NCF4-AS1, MPST, TMPRSS6, LOC100506271, ENSG00000285304, PDXP, LGALS1, GALR3, AL022322.2, CSNK1E, SUN2, CBX6, APOBEC3H, PDGFB, LOC124905119, SYNGR1, RPS19BP1,
CACNA1I, ENTHD1, SACK1F, ENSG00000261202, ADSL, ENSG00000284431, L3MBTL2, ENSG00000235513, CHADL, ENSG00000285531, CCDC134, MIR33A, MIR378I, SEPTIN3, Z99716.1, NAGA, Z99716.2, NDUFA6, AL021878.2, ENSG00000227370, ENSG00000288719, NFAM1, LOC101927344, RN7SKP80, PACSIN2,
SCUBE1-AS2, ENSG00000223843, PNPLA5, PARVG, LINC00229, PRR5-ARHGAP8, AL008718.3, ATXN10, ENSG00000182257, ENSG00000241990, ENSG00000197182, MIR3619, GTSE1, GTSE1-DT, TBC1D22A-AS1, ENSG00000278881, Z72006.1, TAFA5-AS1, AL031593.1, AL117328.2, ALG12, CRELD2, PIM3, IL17REL, TUBGCP6,
ENSG00000288871, SCO2, CIMAP1B, CHKB, CHKB-DT, RPL23AP82, AC090044.1, CNTN4, IL5RA, CRBN, MRPS10P2, LOC124906209, CD24P5, GRM7-AS3, ENSG00000199815, LOC124900561, SETD5, CIDEC, AC018809.2, GHRLOS, ENSG00000276678, ENSG00000224771, AC018495.1, AC027128.1, SLC6A1,
ENSG00000213964, VGLL4, AC022001.3, ENSG00000224263, ENSG00000225275, TSEN2, KRT18P17, LINC02022, NUP210, HDAC11, HDAC11-AS1, LINC00620, CHCHD4, TMEM43, LINC01267, RNA5SP124, GRIP2, AC090957.1, RBSN, ENSG00000289750, RNU6-454P, SH3BP5, RN7SL110P, BTD, AC091493.1,
PLCL2, AC090644.1, AC132807.1, RAB5A, EFHB, SAP18P3, ENSG00000226183, UBE2E2, UBE2E2-DT, THRB, ENSG00000235493, CMC1, RBMS3, KLHL25P1, H3P11, STT3B, ENSG00000288926, OSBPL10-AS1, OSBPL10, CRTAP, PDCD6IP, PDCD6IP-DT, AC123023.2, ENSG00000235534, ARPP21,
RNU6ATAC4P, AC011816.2, MLH1, EPM2AIP1, LRRFIP2, ENSG00000290046, GOLGA4, GOLGA4-AS1, MIR26A1, SLC22A14, DLEC1P1, XIRP1, CX3CR1, CCR8, MOBP, PGAM1P3, EEF1GP3, ENSG00000229072, AC099541.1, RN7SKP58, ENSG00000231280, VIPR1, ENSG00000232354, ENSG00000230084, CCDC13-AS2,
AC099329.1, ENSG00000227245, AC092042.4, SNRK, LINC01988, CLEC3B, LARS2, SACM1L, ENSG00000230530, XCR1, CCR5, AC104304.3, PRSS50, PTH1R, BOLA2P2, ENSG00000164053, AC134772.1, PFKFB4, ENSG00000228350, SLC25A20, IMPDH2, AC137630.3, GPX1, RHOA, TCTA,
ENSG00000290318, ENSG00000235120, GMPPB, CDHR4, RN7SL217P, MON1A, U73169.1, LINC03143, HYAL2, ZMYND10, AC096920.1, DOCK3, MIR4787, MANF, ENSG00000288988, IQCF6, IQCF5-AS1, IQCF1, RRP9, POC1A, ITIH4-AS1, MUSTN1, ENSG00000279144, TKT, DCP1A,
AC012467.1, CHDH, IL17RB, ARHGEF3-AS1, IL17RD, RNU6-108P, RNU6-483P, ENSG00000174840, AC092418.2, FLNB, AC137936.1, ABHD6, WDR53P1, AC135507.1, RPL27P9, FAM107A, AC138057.1, ENSG00000240097, ENSG00000232407, PTPRG, SYNPR-AS1, THOC7-AS1, PSMD6, MAGI1-IT1, LRIG1,
SUCLG2-DT, MITF, FOXP1, EIF4E3, LINC00877, AC112219.1, ENSG00000271266, PDZRN3, ENSG00000242741, ENSG00000291222, FAM86DP, LINC02018, MIR1324, TMEM183AP5, KRT8P25, RNU6-873P, C3orf38, ENSG00000178660, ENSG00000271671, ARL6, ST3GAL6, ARHGEF28P1, FILIP1L, AC129803.1, NIT2,
ENSG00000289629, AC020651.1, CBLB, ENSG00000288848, LINC00635, CD47, ENSG00000241777, ENSG00000214380, AC117509.1, ABHD10, ENSG00000279349, MIR4446, AC128687.3, H2BP3, AC093010.2, ATOSBP1, ZBTB20, AC026341.1, ENSG00000288896, ENSG00000243014, UPK1B, ARHGAP31, RPS26P21, COX17, RN7SL397P,
HGD, POLQ, FBXO40, HCLS1, ILDR1, ENSG00000275348, PARP15, HSPBAP1, AC112503.1, ADCY5, AC020634.2, SLC12A8, SNX4, YTHDF3P1, OR7E29P, ENSG00000239978, ENPP7P4, LINC02614, FAM86JP, AC092903.2, ALDH1L1-AS1, ALDH1L1, KLF15, LOC124906280, C3orf22,
CHCHD6, AC112482.2, ENSG00000243016, ENSG00000289641, ENSG00000290035, LINC02016, ENSG00000282975, MIR6825, MIR7976, PODXL2, ENSG00000285600, MGLL, RUVBL1, GATA2, RPN1, POU5F1P6, LOC124900558, CIDECP2, AC112484.1, AC108673.3, H1-8, PLXND1, ENSG00000248459, OR7E21P, EVA1CP6,
ALG1L2, ENSG00000228252, LOC100420298, TMEM108, ENSG00000201827, TOPBP1, ENSG00000291042, ENSG00000243832, ENSG00000214289, NDUFS6P1, RNU6-789P, CLDN18, ESYT3, FAIM, ENSG00000276304, PISRT1, MRPS22, AC016933.1, TRIM42, RPL31P21, KRT18P35, RASA2, RASA2-IT1, RNU6-509P, TFDP2,
GK5, RNU6-1294P, RNU1-100P, AC109992.2, PLS1, RNU7-47P, AC131210.1, PLSCR2, ENSG00000240804, AC092925.1, AGTR1, ENSG00000241627, COMMD2, SELENOT, ENSG00000271711, ERICH6, AC078816.1, LINC02066, AADACP1, SUCNR1, RNU6-901P, SYPL1P1, GMPS, AC104472.5, ENSG00000240489,
ENSG00000227709, KRT18P34, RNA5SP146, AC092944.1, SLC66A1LP, RSRC1, LOC100287290, IQCJ, IQCJ-SCHIP1, IL12A, PPM1L, ENSG00000260572, LINC02023, BCHE, LINC02082, MYNN, FHL1P1, SEC62, RPL22L1, PLD1, ENSG00000224426, NAP1L5P1, ENSG00000237645, NLGN1-AS1, AC104640.1,
ASS1P7, LINC00578, FGFR3P4, PIK3CA, PIK3CA-DT, AC007823.1, GNB4, RPL29P34, ENSG00000243799, TTC14, TTC14-DT, RN7SL229P, FXR1, DNAJC19, RN7SL703P, RN7SKP265, AC084211.1, ENSG00000241098, ATP11B, ENSG00000240063, ENSG00000289859, SNORA63D, SNHG33, KLHL24, HTR3C,
LINC02054, ENSG00000283625, VPS8, TRA2B, FETUB, ENSG00000197099, RFC4, RPL39L, BCL6, ENSG00000289331, ENSG00000290021, ENSG00000224187, ENSG00000224563, TPRG1, ENSG00000234076, ENSG00000223812, ENSG00000289385, ENSG00000232873, ENSG00000288979, TMEM44, ENSG00000229334, FAM43A, AC106706.1, AC106706.2, FAM151AP1,
LOC124909475, ACAP2, ENSG00000224769, DYNLT2B, TM4SF19-AS1, ENSG00000272741, RNU6-1279P, ENSG00000232065, NRROS, ENSG00000288990, PAK2, RNU4-89P, AC011322.1, MELTF, DLG1, AC128709.1, LOC105374308, AC128709.3, AC024560.3, MIR922, TUBB8P8, ZNF876P, PDE6B, SLC49A3, PCGF3-AS2,
AC139887.4, AC139887.1, AC139887.5, DGKQ, IDUA, SLC26A1, ENSG00000273179, AC078852.2, AC147067.2, SLBP, MIR4800, RN7SL589P, SLC75A1, ENSG00000274693, ENSG00000286900, DOK7, ENSG00000284727, ENSG00000290888, LYAR, ZBTB49, AC105415.1, NSG1, RN7SKP275, CRMP1, MIR378D1,
JAKMIP1, LOC128125818, JAKMIP1-DT, PPP2R2C, MAN2B2, ENSG00000284847, PSAPL1, AFAP1-AS1, AFAP1-AS2, MIR95, LINC02517, ENSG00000251186, AC105345.1, GPR78, CPZ, LOC101928532, UNC93B8, AC073648.7, ENPP7P10, ENSG00000251624, RPS3AP19, FAM86MP, OR7E35P, ENSG00000249219, LOC100129344,
AC025539.1, ENSG00000199420, C1QTNF7-AS1, CD38, ENSG00000251644, LOC100421364, ZEB2P1, LAP3, AC096576.6, ATP5MGP3, CCDC149, ZCCHC4, ENSG00000249320, RNU7-126P, SLC34A2, SEL1L3, LOC100533708, AC027607.1, RNU6-887P, RN7SL558P, RNA5SP159, KRT18P25, AC095057.2, MIR4802, RBM47,
APBB2, ENSG00000249081, SLC30A9, ENSG00000285454, AC096734.1, CNGA1, NIPAL1, FRYL, OCIAD2, LNX1, LNX1-AS2, LOC100506444, ENSG00000251105, PDGFRA, ENSG00000249727, CLOCK, ENSG00000272969, EXOC1-AS1, RNU6-191P, ENSG00000250768, ENSG00000270228, YTHDC1, JCHAIN, LOC107986208, GC,
ANKRD17, ANKRD17-DT, LINC02499, CXCL6, PPBPP1, USO1, PPEF2, FAM47E-STBD1, MIR4450, FTLP9, CNOT6L, LOC101928893, LOC100419739, BMP3, PRKG2, PRKG2-AS1, ENSG00000284516, ENOPH1, HNRNPDL, ENSG00000270842, LOC391674, AC114781.2, ENSG00000274154, GPAT3, PLAG1P1,
RPL6P13, AFF1, C4orf36, NUDT9, SCPPPQ1, RNU6-112P, ENSG00000249755, FAM13A, TIGD2, AC093810.1, ATOH1, MIR3684, AC019131.2, MTTP, TRMT10A, DAPP1, RNU6-462P, ENSG00000251309, ENSG00000224207, AC018797.3, ENSG00000248740, AC096577.1, AC004053.1, PPA2, ARHGEF38,
ENSG00000250522, ENSG00000250740, GIMD1, HADH, ENSG00000250485, RPL34, AC107071.1, ENSG00000249257, MCUB, CASP6, KRT19P3, RNU6-35P, ENSG00000288913, ENSG00000251464, ENPEP, TUBB8P3, RPL32P13, LOC100422627, ENSG00000196656, CAMK2D, ENSG00000230671, ENSG00000291201, ENSG00000248213, SEC24D, USP53,
ENSG00000178636, GTF2IP12, ENSG00000291203, SPRY1, LINC01091, TUBAP10, ENSG00000248394, ENSG00000281369, C4orf33, ENSG00000251345, AC093916.1, ENSG00000251291, KRT18P54, LINC00616, NOCT, RN7SL311P, LOC100421868, ENSG00000261268, RPL14P3, CLGN, UCP1, ENSG00000249661, TBC1D9, ENSG00000273472, GAB1,
GUSBP5, HHIP-AS1, OTUD4, RNU1-44P, MIR548G, ENSG00000249004, ENSG00000251482, SNORD73B, ENSG00000250350, AC097375.1, LINC02273, FHDC1, ENSG00000287642, MND1, TLR2P1, ENSG00000248208, ENSG00000250609, LOC100422640, NDUFB2P1, AC104083.1, CTSO, PPID, AC074344.2, NACA3P, LOC391713,
TRIM60, TRIM75, ENSG00000250725, RNA5SP170, SPOCK3, HPF1, ENSG00000249955, ENSG00000198948, ENSG00000250968, RNU6ATAC13P, GALNT7-DT, LOC105377543, AC012055.2, CEP44, ENSG00000248574, ASB5, AGA, ENSG00000250839, RN7SKP13, RWDD4, ENSG00000283355, AC107222.2, AC099343.4, ENSG00000271538, SLED1,
LINC02436, ENSG00000249520, SNX25, ANKRD37, CCDC110, ENSG00000249679, AC108472.1, CYP4V2, FLJ38576, F11, AC108865.2, ENSG00000249539, ENSG00000213331, ENSG00000180015, FRG1, FRG1-DT, ENSG00000271307, AC021087.4, SLC9A3-OT1, AC122719.3, MIR4635, SLC6A19, ENSG00000287486, TERT, MIR6075,
LPCAT1, ENSG00000288549, AC025183.3, LOC124901165, AC126768.1, AC126768.2, ENSG00000249808, ALG3P1, HMGB3P3, LINC02145, MED10, ENSG00000287031, ENSG00000248775, MTRR, FASTKD3, SEMA5A, SNHG18, AC026787.1, LINC02221, AC012640.3, ENSG00000244361, ENSG00000280017, ENSG00000250106, ENSG00000251196, DNAH5-AS1,
DNAH5, UQCRBP3, FBXL7, ZNF622, ENSG00000289112, RETREG1, RETREG1-AS1, AC022113.1, MYO10, LINC02217, TAF11L2, ENSG00000248422, TAF11L10, TAF11L14, CDH12, AC010387.2, ENSG00000251593, AC008825.1, ENSG00000259786, ENSG00000270495, ENSG00000250482, C5orf22, DROSHA, PDZD2, AC022447.2,
RPL9P17, RNU6-378P, ZFR, ENSG00000288579, TARS1, ENSG00000249572, SLC45A2, ENSG00000271874, RAD1, DNAJC21, SKP2, LMBRD2, SLC1A3-AS1, NIPBL, NIPBL-DT, ENSG00000270558, WDR70, RNU6-484P, EGFLAM, EGFLAM-AS2, PRELID3BP5, ENSG00000249888, ENSG00000188850, TMEM267, AC114956.3,
ENSG00000271455, PELO-AS1, ENSG00000265421, ARL15, ENSG00000288957, ENSG00000240535, SLC38A9, RNA5SP183, ENSG00000248727, SETD9, AC008937.1, ENSG00000248652, ENSG00000250961, LOC101928505, AC034234.1, ELOVL7, RNU6-913P, DIMT1, MRPL49P1, ENSG00000269961, MAST4, ENSG00000229666, ENSG00000248884, SLC30A5, CCDC125,
AK6, RAD17, TAF9, MARVELD2, LOC100422013, MAP1B, ENSG00000285804, ENSG00000244061, ENSG00000249085, LOC105379030, ENSG00000255883, RNU7-196P, GCNT4, HMGCR, AC008897.2, CERT1, POLK, POC5, SAP18P1, ENSG00000249014, ENSG00000250574, S100Z, AC008581.1, ENSG00000213763, ENSG00000249372,
AP3B1, ENSG00000248909, THBS4-AS1, KRT18P45, FAM151B, FAM151B-DT, AC026726.1, ENSG00000236447, ST13P12, COX7C, TMEM161B, TMEM161B-DT, MIR9-2, MEF2C-AS2, LYSMD3, ADGRV1, AC093281.1, AC093281.2, RNU4-90P, AC123595.1, SLF1, KIAA0825, AC025766.1, ENSG00000249545, GLRX,
ELL2, AC104123.1, ERAP1, AC122697.1, ENSG00000251553, FER, RN7SKP57, APC, DCP2, ENSG00000232633, HMGN1P15, FEM1C, TICAM2, ENSG00000249249, LOC124901048, ARL14EPL, SEMA6A-AS2, ENSG00000249582, LOC102467226, KRT8P33, ENSG00000279772, ENSG00000249112, ENSG00000242814, LINC02240, GRAMD2B,
LOC124901189, SELENOTP2, ENSG00000290020, ENSG00000281938, IL3, ENSG00000253067, ENSG00000224431, MIR6830, IL4, ENSG00000230612, CCNI2, SOWAHA, ZCCHC10, ENSG00000287054, HSPA4, ENSG00000279691, AC113410.4, AC010307.3, MIR1289-2, MIR3661, ENSG00000272772, CDKL3, RN7SL541P, RNU6-1311P, PITX1-AS1,
TIFAB-AS1, LOC107986453, LOC124901075, RNU6-1148P, CDC25C, ENSG00000120709, ENSG00000271196, EGR1, ENSG00000289267, RPL7P19, CTNNA1, CTNNA1-AS1, SIL1, RNU6-572P, SNORA74A, MATR3, RNA5SP195, SPATA24, LOC124900193, ANKHD1, ANKHD1-DT, ANKHD1-EIF4EBP3, EIF4EBP3, APBB3, SLC35A4,
MIR6831, RELL2, ARAP3, DELE1, RNF14, NDFIP1, SPRY4, LINC01844, ARHGAP26-AS1, AC091887.1, LARS1, JAKMIP2-AS1, JAKMIP2, AC008627.1, ENSG00000275871, RNU6-588P, RN7SL868P, CSF1R, CAMK2A, ENSG00000253852, TNIP1, CCDC69, ATP6V1G1P5, MIR3141, ENSG00000254336,
SOX30, THG1L, AC025437.4, ENSG00000249738, RNU4ATAC2P, IL12B, ENSG00000254373, ENSG00000254186, AC010291.1, TENM2, LOC124900211, WWC1, LOC124901131, FOXI1, KRT18P41, ENSG00000253858, FGF18, SMIM23, ENSG00000254328, BNIP1, ENSG00000253172, BOD1, ENSG00000253959, LOC107986482, SFXN1,
AC138956.2, AC113391.2, LINC01574, NSD1, LMAN2, RGS14, F12, ENSG00000246334, PRR7, DDX41, AC139795.2, PROP1, NHP2, ENSG00000289726, CLK4, AACSP1, RUFY1, HNRNPH1, MRNIP, MRNIP-DT, RASGEF1C, CNOT6, OR2AI1P, LINC00847, HEIH,
MIR8089, RPL13P10, OR2V1, LINC01962, ENSG00000250222, ENSG00000250900, TRIM7, ENSG00000233937, ENSG00000285578, AL512308.1, RN7SL352P, ENSG00000230438, SERPINB6, NQO2, ENSG00000288612, ENSG00000271361, AL031963.1, TUBB2B, ENSG00000288840, AL445309.1, AL138831.2, ENSG00000288904, RNA5SP202, CDYL, LYRM4-AS1,
ENSG00000288548, FARS2, LYRM4, F13A1, AL031123.2, LOC105374901, ENSG00000219986, ENSG00000288860, AL158817.1, RN7SL554P, AL139095.5, SNRNP48, TXNDC5, AL138885.2, AL138885.3, LOC100422564, ENSG00000237685, GCNT2, RNA5SP203, NEDD9, THAP12P5, SUMO2P12, LOC100130357, ENSG00000145979, ENSG00000289257,
CD83, AL080313.1, ENSG00000234261, 5S_rRNA, ENSG00000217585, MYLIP, ATXN1, ENSG00000184612, FAM8A1, ENSG00000286885, RPS12P12, LNC-LBCS, ENSG00000227803, MBOAT1, E2F3-IT1, RNU6-141P, AL512380.1, SOX4, LOC105374971, ALDH5A1, KIAA0319, TDP2, ACOT13, ENSG00000288851, AL160400.1,
AL133268.2, CARMIL1, SLC17A2, TRIM38, H3C2, ENSG00000291336, H1-4, ENSG00000291338, ENSG00000217159, H3C4, H3C7, H2BC9, H3C8, H3C9P, BTN2A2, RNU6-502P, LINC00240, GUSBP2, AL031118.1, ENSG00000237154, ENSG00000218347, RNU6-471P, H2BC13, ENSG00000217862, H2BC16P,
H3C12, H2BC17, H2AC17, OR2B6, ZSCAN31, LINC01623, OR12D3, LINC01015, ENSG00000229281, OR2H2, GABBR1, ENSG00000285799, ENSG00000235290, ENSG00000224312, POLR1HASP, RNF39, TRIM26, TRIM39, HCG18, ENSG00000270604, ENSG00000228415, ENSG00000272273, LINC00243, ENSG00000237775, VARS2,
MUCL3, SFTA2, ENSG00000233529, ENSG00000222895, CDSN, POU5F1, ENSG00000255726, RPL3P2, WASF5P, LINC02571, ZDHHC20P2, MICA, ENSG00000288587, ENSG00000256851, ENSG00000219797, DDX39B-AS1, TNF, C6orf47, LY6G5C, MIR4646, LY6G6C, CLIC1, MSH5, MSH5-SAPCD1, VWA7,
VARS1, SNORD48, SNHG32, EHMT2, ENSG00000244255, SKIC2, NELFE, TNXB, ENSG00000286974, AGPAT1, MIR6833, ENSG00000225914, HLA-DQB1-AS1, ENSG00000289559, HLA-DMB, HLA-DMA, ENSG00000248993, BRD2, ENSG00000237398, COL11A2, HCG25, ENSG00000289975, B3GALT4, ENSG00000229596, ENSG00000228285,
PHF1, CUTA, BAK1, ITPR3, UQCC2, ENSG00000233183, GRM4, SMIM29, SMIM29-AS1, SPDEF, ILRUN, BLTP3A, ANKS1A, ENSG00000273870, MIR7111, TULP1, LINC03135, AL033519.5, ENSG00000288747, CLPSL2, PANDAR, GPR166P, C6orf89, CMTR1, ENSG00000229559,
MDGA1, ENSG00000219273, LOC100128655, SAYSD1, KCNK17, KCNK16, LOC105379699, NCR2, FOXP4, FOXP4-AS1, CIMIP3, GUCA1ANB-GUCA1A, RRP36, ENSG00000288564, TTBK1, CRIP3, MIR6780B, ENSG00000231881, MIR4647, SLC35B2, CDC5L, MIR4642, ENSG00000286417, NUDT19P4, ENPP4,
AL035701.1, OPN5, ENSG00000278736, AL360175.1, MCM3, ENSG00000216775, LOC730101, SREK1IP1P2, ELOVL5, ENSG00000146147, TINAG, RNU6-1023P, ENSG00000220725, COL21A1, ENSG00000219790, ENSG00000216859, LOC442225, ENSG00000218274, ENSG00000218048, HNRNPDP2, RNA5SP208, FAM135A, SDHAF4, ENSG00000290002, MTO1,
RNU6-975P, ENSG00000279790, SENP6, MYO6, AL591030.1, HMGN3, HMGN3-AS1, AL359715.1, ENSG00000279022, ENSG00000220831, SRSF12, RRAGD, ENSG00000289988, KLHL32, MIR2113HG, FBXL4, PNISR, ENSG00000228506, RPL7AP35, BEND3, ENSG00000287044, Z95118.2, RNY3P11, RPL7P28, AMD1,
ENSG00000218803, ENSG00000288916, MROCKI, CEP85L, ASF1A, ENSG00000272714, RN7SL564P, NCOA7, LOC100421513, ENSG00000260212, ARHGAP18, SAMD3, LINC01013, STX7, TAAR5, CCNG1P1, VNN2, SNORA33, SNORD100, Z84486.1, ENSG00000290029, ENSG00000218772, ENSG00000236703, RN7SKP299, MAP3K5,
ENSG00000226004, NHSL1, LOC124900217, HECA, VTA1, NMBR, HIVEP2, ENSG00000232618, AIG1, ENSG00000270655, PEX3, ADAT2, RNA5SP221, LTV1, STX11, AL024474.2, EPM2A, AL023806.1, AL359382.2, RPSAP40, AL031056.2, AL078581.3, ENSG00000285889, ENSG00000216906, ENSG00000216621,
RAET1K, PLEKHG1, MTHFD1L, ENSG00000217372, RGS17, AL355297.2, MIR4466, ENSG00000233044, ZDHHC14, AL117344.2, RNU6-786P, AL360169.2, ENSG00000218226, MIR3918, EZR-AS1, AL627422.2, ENSG00000213076, TAGAP, ENSG00000288845, LOC112267968, FNDC1-AS1, SOD2, AL139393.2, PACRG-AS3, ENSG00000280850

Transcription factor: TCF4 (transcription factor 4)
